# lymph vessel endothelium

Organism: Danio rerio
Source: ZFIN single-gene phenotypes, by affected structure or process
Aspect: zebrafish anatomy

The vascular endothelium that lines the lymph vessels.

Genes whose perturbation gives this phenotype (3):
- prox3 (prospero homeobox 3): (aplastic) WT + MO1-prox3 ZDB-PUB-101027-48
- apln (apelin): (endothelial cell decreased amount) s896Tg; y7Tg + MO1-apln ZDB-PUB-140127-22
- vegfc (vascular endothelial growth factor c): (endothelial cell decreased amount) s896Tg; y7Tg + MO1-vegfc ZDB-PUB-140127-22

Identifier: ZFA:0005258
Parent terms: is a vascular endothelium; part of lymph vessel
